Organism: Xenopus tropicalis
Source: Alliance of Genome Resources disease annotations
Evidence codes: IEA electronic annotation

Associated genes (1):
- tmem126a (transmembrane protein 126A): implicated via orthology, IEA based on TMEM126B (Hsa)

Disease: nuclear type mitochondrial complex I deficiency 29
A nuclear type mitochondrial complex I deficiency that has material basis in homozygous or compound heterozygous mutation in the TMEM126B gene on chromosome 11q14.1.
Identifier: DOID:0112084
Synonyms: MC1DN29; TMEM126B-RELATED CONDITION
Parent terms: is a autosomal recessive disease; is a nuclear type mitochondrial complex I deficiency
